# positive regulation of collagen biosynthetic process (GO:0032967)

Organism: Rattus norvegicus
Source: miEAA, GO Annotations mature

microRNAs (1):
- rno-miR-149-5p
